PMC5011664 F2
Homo sapiens, Enrichr library PFOCR Pathways 2023

Study: PMC5011664
Set type: genes read from a pathway figure of a published paper
Resource: https://pfocr.wikipathways.org/

Genes (10):
TSC2, ATF2, SRC, RYK, STAT3, GSK3B, MTOR, RHOA, FYN, ROR2
